MPDT
Homo sapiens, DGIdb

Targets (5):
- HTR6 (5-hydroxytryptamine receptor 6): inhibitor; GuideToPharmacology
- HTR5A (5-hydroxytryptamine receptor 5A): inhibitor; GuideToPharmacology
- HTR7 (5-hydroxytryptamine receptor 7): inhibitor; GuideToPharmacology
- HTR1D (5-hydroxytryptamine receptor 1D): inhibitor; GuideToPharmacology
- HTR1A (5-hydroxytryptamine receptor 1A): inhibitor; GuideToPharmacology
